quinone reductase (NADPH) activity
Pseudomonas aeruginosa PAO1, Gene Ontology annotations

Catalysis of the reaction: 2 a quinone + NADPH + H+ = 2 a 1,4-benzosemiquinone + NADP+.

Identifier: GO:0003960
Synonyms: NADPH:quinone reductase activity
Parent terms: is a NADPH dehydrogenase activity; is a oxidoreductase activity, acting on NAD(P)H, quinone or similar compound as acceptor
Aspect: molecular function
Evidence codes: EXP inferred from experiment; IBA biological aspect of ancestor; IDA direct assay; IEA electronic annotation

Genes annotated directly (5):
- qor (oxygen-dependent quinone oxidoreductase): enables, IEA; IBA
- PA1225 (NAD(P)H dehydrogenase): enables, IDA PMID:29715013
- PA2680 (quinone oxidoreductase): enables, IEA; IBA
- PA3567 (oxidoreductase): enables, IEA
- azoR1 (FMN-dependent NADH-azoreductase AzoR): enables, EXP PMID:24915188; IEA
